Phenotype: inviable after spore germination, multiple cell divisions, elongated multiseptate tapered cell
Species: Schizosaccharomyces pombe
Database: PomBase single-locus phenotype annotations
Description: A phenotype in which a spore germinates to produce a cell that is elongated and tapered, i.e. tapers at one end to a diameter smaller than the other, contains more than one septum, and undergoes two or more rounds of cell division and then dies.
Identifier: FYPO:0003422
Synonyms: inviable after spore germination, multiple cell divisions, elongated multiseptate bottle-shaped cell; inviable after spore germination, multiple cell divisions, elongated multiseptate bottle/skittle cell; inviable after spore germination, multiple cell divisions, elongated multiseptate skittle-shaped cell; inviable following spore germination, multiple cell divisions, elongated multiseptate tapered cell; inviable germinated spore, multiple cell divisions, elongated multiseptate tapered cell; lethal after spore germination, multiple cell divisions, elongated multiseptate tapered cell
Parent terms: is a inviable elongated multiseptate vegetative cell; is a inviable after spore germination, multiple cell divisions, septated cell with abnormal morphology; is a inviable after spore germination, multiple cell divisions, elongated tapered cell

Genes whose perturbation gives this phenotype (2):
- rpo41 (RNA polymerase Rpo41): rpo41delta (deletion, microscopy) PMID:21357609
- mtf1 (RNA polymerase-specificity factor Mtf1): mtf1delta (deletion, microscopy) PMID:21357609
